Set: Abnormal Dendrite Morphology MP:0008143
Species: Mus musculus
Database: Enrichr library MGI Mammalian Phenotype Level 4 2024
Set type: genes associated with a phenotype
Resource: http://www.informatics.jax.org/

Genes (83):
Mcf2, Tafa2, Gprin3, Crlf3, Spart, Elp2, Syngap1, Dync1li1, Mapt, Trp73, Rhot1, Tmem59, Plxna2, Eif4h, Homer1, Nedd9, Lrrk2, Bdnf, Kidins220, Ehmt1, Sorbs2, Scn1a, Actl6b, Srgap2, Jam2,
Svbp, Dgcr8, Dpysl2, Grn, Arhgef6, Nsmf, Septin7, Kif20b, Tbc1d24, Caprin1, Mov10, Otc, Kif21b, Nenf, Tuba1a, Ywhaz, Nrn1, Foxp2, Gria1, Cav1, Apoe, Chrng, Stau1, Fmr1, Clstn1,
Arhgap33, Coq9, Nedd4, Nrp2, Git1, Ube3a, Supt16, Ntrk2, Ip6k3, Cul3, Cc2d1a, Zdhhc8, Prkab1, Camsap2, Sacs, Cntn1, Marveld1, Sez6, Camk1g, Sema6a, Mecp2, Kalrn, Tsc2, Kndc1, Pcdh9,
Dusp1, Cd47, Grin3a, Ube3b, Ophn1, Camk2a, Nos1, Brd7
